# GO0042974 retinoic acid receptor binding

Organism: Mus musculus
Source: miEAA, miRWalk GO mature

microRNAs (11):
- mmu-let-7b-5p
- mmu-miR-33-5p
- mmu-miR-340-5p
- mmu-miR-15a-5p
- mmu-miR-346-5p
- mmu-miR-297a-5p
- mmu-miR-17-5p
- mmu-miR-7b-5p
- mmu-miR-146a-5p
- mmu-miR-9-5p
- mmu-miR-758-3p
